# Addictive Behavior

Organism: Homo sapiens
Source: Enrichr library DisGeNET
Set type: genes associated with a disease
Resource: https://www.disgenet.org

Genes (207):
ABCA1, ABCB1, ABL1, ADH1B, AKT1, ALDH2, ALK, ALOX5, ANKK1, AR, ASRGL1, ATF2, ATM, ATOH1, BBC3, BCL2, BCL2L11, BCL6, BDNF, BMI1, BRAF, C1QBP, C1QL1, CALCOCO2, CALM1,
CALM2, CALM3, CAMK4, CARTPT, CD46, CD8A, CDH13, CDK7, CDK9, CDKN1B, CHRM2, CHRNA1, CHRNA3, CHRNA4, CHRNA5, CHRNB4, CLOCK, CNIH3, CNR1, COMT, COPD, CREB1, CREBBP, CRH, CRHBP,
CRHR1, CSMD1, CYP2B6, DRD1, DRD2, DRD3, DRD4, E2F1, EGFR, EIF4E, EPHA2, EPHA3, EPO, ERBB2, ERBB3, ERBB4, ESR1, ETV6, EZH2, FAAH, FGFR2, FIP1L1, FOS, FOSB, FOXP1,
FTO, GABARAPL1, GABARAPL2, GABBR1, GABPA, GABRA2, GAL, GATA2, GDNF, GHS, GLS, GLUL, GRM2, GRM3, GRM5, H2AX, HCRT, HDAC6, HIC1, HOMER1, HSF1, HSP90AA1, HSP90B2P, IGF1, IGF1R,
IGF2, IL11, IL15, IL5, ING2, IRF4, JUN, JUNB, JUND, KALRN, KDM6A, KEAP1, KIT, KMT2A, KRAS, LEPQTL1, LEPR, LINC02210-CRHR1, LMO1, LMO3, MAOA, MAP2K1, MAP2K7, MAPK3, MAPK7,
MED23, MEIS1, MET, MIR20A, MIRLET7D, MITF, MSH3, MTHFR, MTOR, MYC, MYCN, MYH6, MYO6, NFE2L2, NFKB1, NLN, NOTCH1, NR2E1, NR3C1, NRCAM, NRXN3, NTRK2, OPN1LW, OPN4, OPRD1,
OPRK1, OPRM1, OR2AG1, PAG1, PCBP4, PDK1, PDYN, PEBP1, PIK3CA, PIK3CB, PIK3CD, PIK3CG, PITX2, PLK1, POMC, PRKDC, PTEN, PTP4A3, RAD50, RAF1, RBFOX1, RBP4, RENBP, ROBO1, RTEL1,
RUNX1, SAMMSON, SCN10A, SEC23B, SGSM3, SIGMAR1, SLC16A3, SLC16A4, SLC18A2, SLC4A7, SLC6A1, SLC6A3, SLC6A4, SMR3B, SPHK1, ST11, STAT3, STAT5A, STAT5B, SUGP1, SYK, TBK1, TFAP2C, TGFB1, TLX1,
TLX3, TPH2, ULK3, VPS13A, YY1AP1, ZHX2, ZNF804A
